MKS1 (Homo sapiens): relations recorded in MSigDB transcription factor motif sets

MKS1 has its expression controlled by ALX1; NF1; POU1F1; POU2F1; TCF3; TRAF4.